Transcription factor: DEAR2 (AT5G67190)
Species: Arabidopsis thaliana
Database: AGRIS AtRegNet

DAP-seq targets, PMID 27203113 (2927):
AT5G54210, AT2G16710, SON1, AT5G67000, 5PTASE13, AT5G16860, AT5G51800, AT4G31890, SULTR3;2, AT4G33060, CMPG2, AT5G41450, BPM2, ATBET12, UDG4, ILL6, MEE59, BPM1, TIP3;1, AT1G21140, AT4G14980, ADS2, ABCF2, AT2G42220, MAPKKK17,
AT1G80850, GID1A, MTO3, AT5G58375, AT1G27880, AT5G61140, AT5G58930, AT1G66540, AT4G22580, AT3G12000, PRP2, AT2G18570, AT3G15700, AT4G38401, KNAT3, IRX12, AT3G55870, AT4G13990, TT5, AT3G25060, AT3G25990, CCR1, AT4G33660, AT1G79470, AT4G20880,
AT5G17830, HSF1, AT3G27130, BON2, GAUT1, AT5G65880, AT4G20210, XIA, PAPS3, RABA1e, EMB1789, PAP21, AT5G14850, TPPI, RLK902, MYB45, AT5G08390, NDL2, BOR5, AT3G46110, MYB97, AT4G22505, AT1G09750, YUC1, AT2G39975,
AT3G25670, HEC3, AT5G13030, AT3G55430, HAC5, AT5G27990, ABCG5, OBP4, AT4G28330, AT1G02550, AT1G55365, AT4G21902, AT3G18950, ENODL16, AT5G40140, PSB27, AT5G31821, AOX2, AT5G40620, PATL2, AT3G46570, AT5G04160, EDA6, AT5G67411, AT4G11300,
AT5G50150, AT3G58640, TPR12, PAKRP1, AT2G32210, AT4G13100, AT4G16490, GH9B18, ARC5, NAC042, AT5G03380, BGAL10, OEP7, CLE43, AT5G65660, AT5G27095, AT5G58000, MPK20, CRR21, ERD10, AT4G17700, AT3G01570, NF-YC7, GAE4, AT4G26830,
AT3G41979, AT5G11550, AT3G57400, AT5G62580, AT3G15780, PAL1, LRX1, NIC3, AT2G46735, AT5G49440, AT3G52860, AT4G34310, IAR4, AT4G18570, AT1G62520, CSTF77, APS1, AT4G00530, AT1G11125, RAPTOR1, AT3G52800, CLC-D, AT3G20980, AT4G15160, AT3G19500,
IRE1A, PCFS4, CRCK2, AT5G27810, CCP2, AT1G04430, FRS2, AT5G65305, AT5G03140, CEJ1, AT3G26110, AT1G78410, AT4G01400, AT3G18250, AT2G22900, RPL, HB26, CWLP, AT2G43480, CYP718, GLCAK, AT5G48560, AT3G23750, AT4G24780, AT5G01210,
AFH14, AT1G49450, AT1G35830, ATL5, HB25, Tic22-IV, DEG1, AT1G62450, AT3G18535, AT5G56590, AT2G22122, AT4G00300, ASA2, AT1G59970, BBX30, ABCB1, AT2G21130, AT4G03364, AT1G08210, TCP17, AT5G24430, COR47, AT5G32450, CYP91A2, HIP1,
AT3G51720, NUDX26, EDL3, AT1G44191, AT1G60230, AT2G32415, SPA2, AT4G02010, CAT3, AT1G14090, ERF4, ROS3, AT1G23100, AT5G47420, AT1G29195, BAM5, AT1G26880, AT4G23030, AT3G14870, PRK6, AT4G02420, AT5G05820, PRXR1, EMB1303, PRMT11,
CYP709B2, AT1G36095, EMB2771, AT3G50390, DHAR3, AT4G22290, AT3G11591, NAC067, ZIP5, AT5G01670, COPT3, NKS1, AT3G19910, GH9B5, AT2G41750, AT5G23100, AT2G46550, AT2G48020, RHA2A, AT1G34315, AT59, AT1G15840, AT1G13930, AT4G11876, AT4G24610,
AT2G37370, AT4G00390, GAD3, SWEET9, EMB3143, AT4G08380, G6PD2, FMO GS-OX4, NAGK, AT3G10080, LHT1, AT1G65710, AT1G25370, AT1G35516, UMAMIT7, AT1G04680, P58IPK, MEE62, Phox1, AT4G29110, CYP82G1, AT5G11570, AT5G60615, LSH10, LAC16,
MYB5, AT1G27710, AT2G32380, ILP1, PME3, PAD2, UXS1, AT5G63350, GGT2, PIL5, PWP2, AT1G04930, BLH2, AT3G49300, AT2G40600, AT5G45700, AT1G62422, AT5G16730, AT2G31790, QWRF2, AT3G30737, AT2G18115, AT3G03776, AT4G36230, AT3G17050,
FIP2, KCO2, SAM-2, PEN2, AT3G07340, AT1G05870, CLT3, AT5G35660, JAG, BZIP25, AT3G62710, AT2G24560, ELF7, ATMDAR2, AT1G56540, AT1G45163, CCD7, FRI, AT5G40316, XRN4, GL3, AT5G26790, AT2G43800, AMR1, CNGC15,
BRIZ1, HSFA3, AT5G09620, KT2, AT5G61350, AT2G42550, AT5G02460, AT2G16990, AT3G60980, CXE12, AT2G47844, NIA1, RLK1, GRP-3, AAT, AT4G35380, AT1G24290, AT1G62330, CYP71B10, AT1G23052, AT5G38610, AT1G16350, TRM9, MEI1, AT3G20390,
AT4G09560, AT1G27050, AT5G61880, EXPA12, ENODL14, AT1G04684, AT3G05250, OEP37, AT5G24340, AT1G61860, AT2G34190, RHA3B, AT4G19450, AT5G47550, AT5G48760, AT5G09975, AT5G02450, AT5G49180, RAB18, CESA2, AT4G39838, TBL2, AT1G26916, AT1G71370, AT1G69080,
FBW2, MIR169b, 4CL1, AT4G15260, AT5G54400, AT1G02540, AT1G06880, TPP2, AT4G08895, AT1G72120, AT4G29640, AT2G31590, SK4, HB23, CSLC04, PLP3a, AT1G62790, AT1G78560, KAT3, AT1G11770, AT3G15240, AT3G61920, ERF6, AT4G02360, LGO,
AT3G21755, AT2G42990, BKI1, AT3G03280, AT5G66810, AT1G13370, RIBA2, AT1G36395, LKP2, AT5G11940, AT3G18360, ABCB17, AT5G66840, AT1G02810, AT5G24460, RAP2.10, KPHMT1, AT2G37830, NRT1.1, OPR2, AT4G19410, ATBETAFRUCT4, AT3G50925, GDU4, AT1G78040,
CLC-A, AT4G13550, STH, AT4G33230, HA3, AT1G29380, NCED9, AT3G53840, AT2G28440, AT5G44260, bZIP5, NAC073, AT1G56500, THFS, AT1G33265, ATB' GAMMA, AT1G61730, AT5G23430, LHB1B2, ASP2, RBP47C, AT5G28237, AT1G43245, RXF26, AT3G10610,
BT3, AT3G41762, AT4G31430, CYP71B31, AT1G29730, AT2G21990, AT4G14301, GIS2, ABCA5, AT2G25760, AT1G08845, AT5G01980, AT1G68340, AT5G11900, CIPK18, WRKY26, AT3G25577, AT1G72160, CYP77A9, ABCG19, PAB8, AT1G21010, AtRZ-1c, PSAD-2, AT3G43690,
CSLD2, AT1G04910, NATA1, CDPK1, AT4G36010, AT1G05650, PUB12, APRR2, RKF3, AT3G03726, CP1, CIPK15, TCP14, GOS12, AT2G17695, AT5G49280, AT3G15480, AT1G11608, AT3G21215, NodGS, RCAR1, AT5G65220, AT1G45688, AT5G55100, AT3G07540,
FBP7, AT1G35700, WRKY7, AT5G40460, SADHU10-1, AT3G13845, PTAC13, HCA2, AT4G37250, AT1G56670, AT5G23390, AT1G32740, GH9A1, MORF1, AT3G60730, TIC, GATA4, HAI1, AT4G17260, STO, AT1G36940, FBS1, AT3G15680, AT4G15120, SUVR2,
AT5G04690, LBD18, YUC7, AT5G20160, CYP94D2, TFL2, AT1G35200, AT1G49740, HON5, AT1G76610, AT5G40310, NGA2, AT3G20820, AT4G39952, PRA1.B1, AT5G65170, AKRP, AT2G19410, AT4G17718, AT3G01690, AT2G25130, UGT78D2, SERAT2;1, AT1G10350, AT2G04280,
AT3G14800, PLAT3, AT4G08450, AT5G04390, AT5G65530, AT1G31850, AGP19, AT3G14890, AT1G15825, AT3G60897, RAP2.1, AT1G71950, AT3G21781, CK1, AT5G16380, THA2, CYP71B5, NRS/ER, ENODL19, AT1G17620, BSK9, PGA4, AT5G03795, ArRABA1h, AT4G38260,
AT5G64480, AT5G21280, AT3G33055, AT1G02960, EIF2, HB33, LCR66, AT5G63690, AT1G54740, AT2G17064, AT2G41610, AT3G03890, AT3G26950, AT1G16850, SHV2, NPR1, NERD, AT4G25660, AT5G58530, AT1G05270, AT4G36970, AT4G18670, AT5G06330, HB16, MAML-4,
ARIA, AT1G62010, AT1G07901, AT4G12240, AT4G36510, COI1, AT2G40130, SS3, AT4G22360, AT2G36950, AT1G02405, AT3G22600, AT5G10130, AT5G60070, LHCB4.1, AT4G05070, GPAT4, GH9B8, RLT2, AT2G05580, AT2G13440, AT1G55000, AT1G30730, AT4G34910, AT5G45275,
AT5G25550, AT2G34810, AT1G33610, AT5G44080, UGT71C1, DOF1, AT1G56020, SQE3, AT5G57345, AT5G04680, AT1G02870, AT5G01170, AT4G16240, BIL4, ATG18G, RABA5E, AT2G38000, AT3G09310, AT1G53600, AT1G69950, AT1G01471, MYB12, WRKY28, TIP, AT1G11070,
AT1G49150, AT4G23500, AT5G50860, AT3G06750, FBH1, AT5G38310, AT3G28830, AT4G19830, AT4G29400, MES7, GATA11, CCR4, AT5G67010, LOX4, AT3G18310, AT1G53210, AT1G75800, AT3G09915, AT2G47550, AT4G01670, RD22, GAD2, AP4.3A, AT5G49790, SAUR9,
AT3G23450, AT3G10040, MAPKKK15, AT4G38900, AT2G15880, XW6, AT1G61930, AT1G53163, AT3G09580, AT4G01410, AT5G17070, FIB2, SERAT1;1, AT2G13660, AT3G25805, PAP25, AT5G08540, SAHH2, AT5G35698, AT5G01740, MAPR3, AT5G13655, AT1G75050, EXPB3, RKP,
AT2G36320, AT4G16980, AT2G37980, AT4G28140, AT1G68220, HEN4, AT5G04970, PLC1, ATG8C, AT3G22560, AT5G61660, AT5G20560, LDL1, RRP41, AT4G10650, AT2G01080, AT5G47660, AT3G01730, ASG1, AT5G44040, DEAR3, AT4G18650, AT2G46940, MUR1, COB,
AT2G40250, HSF3, AT2G08986, AT1G79630, QWRF9, SKIP2, AXS2, AT5G62210, ATCHX8, AT3G54510, AT5G01849, AT5G27690, EMB2770, AT4G10270, AT4G38760, XLG2, AT1G48750, AT4G13600, MAP65-8, SIP4, AT1G20270, EXPB1, RAD23A, MIR408, GATL5,
MYB56, WOX12, AT2G29670, AT1G11930, NBP35, LZF1, CLPS5, AT5G31770, PFK2, KAN3, AT5G63130, AT1G25320, AT1G29790, HVA22E, AT4G31115, RCI2B, AT3G55550, BSK2, AT1G22480, AT3G26470, GT18, ADT6, NHL2, AT2G20590, AT2G37310,
AT4G16040, AT4G25835, AT2G41231, CP33, AT1G47470, AT1G77680, AT1G27090, AT5G61990, TFIIB, AT5G57010, AT2G22795, PRHA, AT3G13594, AT4G31470, HPR3, MES5, AT1G54520, sks13, AT1G76185, AT1G21475, PXY, AT2G33300, CIA2, AT3G25210, AT1G79245,
CYP707A2, AT4G15840, AT3G12420, AT3G12970, AT5G61412, CSDP1, AT3G22121, AT1G29240, AT2G16760, GDU6, OFP16, AT3G13672, OPR1, AT1G68400, BGLU29, GLYI8, AT2G32070, AT5G16740, AT2G01480, AT1G02890, AT1G22410, AT2G34970, ACBP3, AT2G45040, AT3G44430,
AT2G01023, AT1G21680, DCL4, AT1G61850, AT2G42150, GRP2, AT1G72600, AT2G22180, AT3G16330, AME3, TUB4, AT2G17860, PUM20, VTE5, AT1G22230, AT2G06822, GCR1, ATG8E, AT1G32975, AT5G11090, AT2G01008, AT3G25700, BHLH100, AT3G14067, ZFN3,
AT5G54720, AT5G44060, GAE6, FRB1, MRPL11, CTL2, AT5G38600, AT3G47875, AT1G07280, AT5G42050, EMB2219, AT5G64230, ECI1, AT1G28630, AT5G48790, RHA1, AT2G32520, GPX2, MGL, AT1G62333, AT3G13140, emb2742, AT5G10760, AT4G35240, AT1G06640,
AT4G14740, TBL43, AT1G19620, AT2G27310, AT5G23930, ETFBETA, AT5G02950, bZIP52, AT5G21080, AT2G36220, CPK16, AT5G46080, AT5G43020, AT3G03270, AT5G18370, PES2, AT3G22070, UBP19, AT3G10439, AT5G43530, MCM4, OXA1, AT3G06780, CESA1, AT4G12450,
EMB2795, CIPK12, AT2G14255, IPP2, AT5G34930, RTNLB13, ERF3, BHLH32, PARVUS, AT1G45760, AT5G56140, AT2G38030, PRP4, AT2G38870, AT2G20920, PYL11, AT2G15695, AT4G34415, BZIP28, TET3, AT1G51410, LSH6, AT5G41900, AT1G23040, AT1G72210,
FZL, AT5G37790, AT2G19630, AT4G06700, PLP8, TOE3, EXL4, DAD1, AT1G14590, AT1G01225, GAD4, AT4G28460, AT1G79170, AT5G62560, POM1, AT5G11840, SLK1, AT3G14480, DJ1D, MSL4, AT4G13120, MLO5, AT2G40230, AT5G11930, AT5G50830,
AT3G51370, WIH1, AT2G35580, AT1G20132, LARP6b, AT2G12646, AT3G61420, UNE7, BBX12, HLS1, CRF7, AT3G10440, RP2, AT4G13270, AT4G08580, AT3G15640, AT4G03823, AT5G26630, TCP1, AT2G45670, AT3G52480, TCP3, BGAL3, AT5G04885, AT4G05460,
AT1G70630, AT1G76140, MRLK, AT5G63370, BT1, MEE26, AT2G20060, AT3G47836, TIP2, AT3G03440, AT1G78780, ACO2, AT5G23575, AT4G37900, AT5G55180, PGL5, AT2G12040, ZW18, GUS1, AIRP2, AT1G63420, AT3G51990, HAM2, MTHFR2, PDC3,
AT5G66580, AT1G11540, AT2G06770, PIP2A, AT1G49650, SUVR4, AT3G06240, AT5G47050, AT3G15520, CSLB04, SCR, AT3G33058, PDE331, CLE12, RSR4, AT1G08050, FU, AT3G61200, AT5G41140, AT5G18460, FEZ, AT1G77880, AT4G05260, NSP4, CPK4,
AT2G44630, AT1G72580, AT1G28390, NBR1, AT5G67290, AT5G67550, AT2G32150, CSP41A, ATZW10, AT5G25800, OMR1, MC3, AGP4, MCM8, GATL3, ERD2, AT2G32710, XXT3, AT1G28685, AT3G49230, AT3G43270, MAT3, FIP1, AT2G19790, GATL2,
AT2G28120, AT5G57710, AT2G12462, AT1G15800, AT4G14970, AT4G28080, MIR777, UGT78D3, AT5G43240, AT1G24160, AT3G29786, AT3G17640, AT1G29760, CSLC12, RBP31, BETA-VPE, ARR11, AT1G19970, AT5G25045, AT2G41710, NAGS1, AT5G55855, AT5G44230, CRF1, MYB73,
AT3G17920, AT5G28300, AT5G05090, PAL4, DIM1A, AT5G62065, RALFL24, AT2G41225, AT3G06070, AT4G33900, AT5G12940, AT5G25750, AT1G68270, FH6, PHOT1, AT4G30780, AT1G57610, AT2G22660, AT3G54630, HAT1, BSK7, AT1G27990, HINT 2, PYL2, AT4G37280,
AT3G09980, PHOS34, NRAMP2, MCT2, AT2G19660, LTA2, HVA22D, LEW3, AT1G54200, AT1G78310, AT1G50920, PLDBETA1, PER64, AT5G55340, PAO1, AT3G62570, IQD16, AT3G01705, AT4G12410, LSF1, AT1G16905, AT3G13175, CUC2, AT1G77200, AT1G35780,
AT2G24530, NF-YB3, AT4G24805, BGLU16, EXPA10, AT2G05753, AT5G01880, GLP10, AT1G08165, AT5G64320, AT3G24860, AT1G63570, AT5G64430, AT2G31940, AT5G53030, AT3G01400, PUT2, AT1G01930, AT2G37580, AT4G18030, AT3G57120, AT4G10390, AT3G17130, AT4G14100, OFP1,
VHA-A, AtIPCS3, AT2G36090, GPP1, EIR1, SDH4, HAI2, AT3G57420, GTL1, AT5G32522, RAD5, ANK1, KCO5, LIL3:1, AT3G07760, AT4G33970, AT1G26850, CESA6, AT1G29720, AT5G59070, AT3G02060, WRKY69, AT4G04190, UNE2, AT3G11320,
AT5G44570, AT1G55152, AT1G27210, AT1G02110, UGT75B1, PAB3, AT5G48550, AT1G75550, AT3G19550, AT5G54630, AT1G19170, AT3G23370, AT3G27809, AT5G03030, AT2G28080, MSBP1, AT1G73860, AT5G60680, ABCI21, SMT2, GYRA, NHD1, AT2G35430, MYB29, GATA6,
AT4G21213, AT5G06700, AT1G53625, AT3G56770, AT1G67920, AT1G10140, AT2G23790, AT4G35720, AT2G27935, ZFP8, AT2G24255, AT1G49032, AT4G11870, AT1G14780, WAG1, MEE21, PLP6, SVR1, AT2G31560, NAC028, AT3G24600, AT2G47960, LAC10, AT2G04790, PERK12,
ABCC4, NVL, AT4G37445, AT1G80180, AT3G45770, SVR7, AT4G36105, AT1G21790, SCL8, AT2G21230, TPS03, AT1G63480, AT1G69070, AT5G44350, XIB, AT3G28160, PLA-I{gamma}1, AT1G77730, AT1G15140, SUN2, AT2G33000, RGF6, AT4G29735, TLP1, AT5G38300,
AT5G46600, AT1G25570, AT2G15320, CSLC5, AT1G68568, SWEET12, AT1G73750, XTH4, PLSP1, AT5G35090, SUC2, AT3G13500, NCED6, AT5G43660, AT4G01270, KUF1, AT2G35540, AT3G54802, AT3G10720, AT2G38520, AT5G36210, MAPKKK20, AT5G01110, AT3G21290, AT4G12590,
AT5G09820, AT5G40790, RHD2, GRP5, RACK1C_AT, PHT4;3, AT4G11570, AT1G32970, ACA10, AT3G05100, TAG1, AT5G53260, AT3G57830, CYP86A1, AT5G31804, SSR16, HDA9, AT1G61080, LSP1, AT3G47910, RR20, NPX1, AT3G19274, AT1G02650, AT5G15070,
AT1G12380, PTB1, FLA8, AT5G24570, IPT2, RAS1, UGT85A5, AT4G39810, AT4G11950, PPDK, AT3G48460, AT3G19430, AT1G16630, AT1G19310, AT4G02820, AT5G12000, AT3G53600, CHX24, OPT4, TBL32, AT3G11180, AT3G56270, AT1G65070, AHL1, AT1G56100,
AT5G42635, AT5G40540, AT5G66053, PS1, AT3G01850, AT5G46260, CKS, NCED3, BEN1, AT1G01980, AT2G32350, BBX31, BBX13, AT3G25790, AT3G44950, AT4G07965, AT2G13960, UBC9, AT3G22800, EMB2271, RLP51, AT2G40200, AT2G04090, NAC062, AT5G09880,
MEE50, AT5G25100, AT3G04840, AT1G63550, SOS5, LEA, dNK, PMT5, AT1G20970, ADK1, HB32, AT1G13390, BUBR1, AT1G75860, iqd32, AT5G46870, AT1G07030, AT5G11720, PDC2, FBL17, AT1G31090, AT2G40400, AT2G42270, AT5G55070, HIPP27,
PERK5, AT1G07870, AT1G23560, AT5G58400, AT3G13880, ACD1, AT1G22830, AT2G17940, ASF1B, NHL1, STP12, AT4G11040, PG2, WES1, ANTR2, SRF6, CLC-E, GlcNAc1pUT1, FAF2, SETH5, OGG1, AT1G01540, AT4G29780, PDCB4, AT3G48600,
CYCJ18, AT4G37420, AT1G25530, COX17, LSU1, CYP702A8, AT2G43150, AT2G48090, EXPA4, AT5G50011, AT3G05570, ANL2, TBL27, AT4G03260, AT5G65860, OTP43, AT1G05170, AT1G72240, AT1G29290, CAT6, AT4G36610, AT1G12570, XTH32, AT1G70150, ARF6,
GRP23, AFH1, AT5G39410, AT4G28410, AT3G61870, CRF4, ELC-Like, AT4G34500, MIR166g, DJ1B, AT2G39980, AT3G51930, AT4G22530, AT3G54290, AT5G37130, AT5G20110, AT2G43580, AT2G15765, AT4G29020, NAC089, ABCG12, PTR1, NLP7, AT3G19920, RABA5b,
HAT14, XTH8, AT5G19025, AT4G24970, PGPS2, HMT-1, PDF1.5, AT5G61560, TPK4, AT5G01200, AT1G72460, VSR4, SKS6, ATPMEPCRD, AT3G04040, AT4G34975, AT5G49600, AT1G10747, CKX7, CKX4, AT1G32760, AT3G03920, smB, CINV1, AT5G67640,
NAC076, ZF3, AT5G09430, AT3G04660, EMB3135, LARP1c, AT3G23170, AT3G47190, AT5G16130, AT2G13990, AT5G10410, AT3G01630, IDD1, RUP1, M17, AT4G07950, AT5G17350, AT3G10300, AT1G65950, MAKR2, SCAMP2, PME38, AT5G01215, AT2G30300, AT3G24250,
AT2G35345, AT4G27720, UGT71C2, AT1G75360, AT3G57640, AT1G22110, PHYA, AT3G06440, CYP81D4, AT1G55928, AT5G15581, ICK5, AT1G54215, GH9B7, AT3G25600, SLD2, AT3G21330, XT2, PAD4, BGLU6, AT2G29970, GH3.1, AT5G11700, EXO70D3, PYL7,
ftsh10, TBL5, PTAC17, ERF7, AT2G39020, MOL1, NANA, FRS8, AT2G29660, FBH2, AT1G71170, AT1G44000, DOF2, ACA4, SBT3.3, WAVH2, NPL41, AT5G35760, FBH4, AT4G14300, AT4G17440, SDP6, AT5G05550, AT5G15010, AT3G26770,
LBD11, CESA5, SKOR, AT5G66770, ATHB13, AT2G25520, AT1G77855, AT2G27390, pPLAIIIbeta, AT3G07565, AT1G24485, AT1G33600, AT1G16080, SFC, CCD8, AT1G34580, FLA2, ABO5, GATA7, HMG1, AHP5, HDA6, AT4G12790, NAC060, AT2G19980,
WNK1, CIP8, AT4G15270, Rap2.6L, WPP2, AT3G10330, AT5G62820, AT3G09440, SRC2, AT4G13720, AT5G29550, OCT5, AT2G38070, AT2G25430, LYK5, AT1G55040, ACBP2, AT4G12005, AT1G52910, AT4G35985, AT5G12460, AT1G31240, CYP71B22, AT1G32630, AT5G02160,
AT1G75530, AUX1, AT1G21530, AGL20, AT1G12810, PRA1.B2, AT1G69900, AT1G30870, AT5G42720, AT3G47670, AT3G16800, AT4G36580, TBL41, AHG1, AT5G51590, AT1G77260, VFB3, AT4G35510, AT2G18245, AT2G42040, AT2G10602, ASIL1, BAM1, TAAC, AT1G44542,
UCC3, AT1G50650, AT2G33690, GATL7, AT1G79660, AT1G63830, PERK13, AT5G23955, KAK, AT3G02250, AT2G33550, AT3G05470, AT2G07070, AT5G44220, AT5G42825, AT1G56080, AT3G52030, AT3G48510, AT3G23300, AT5G40800, AT1G76940, AT3G61690, AT1G65230, GolS3, AT3G09032,
ICL, CHLM, PGIP2, STY2, ACL, AT5G57070, PAB4, GH9C2, DPBF2, ICK1, Cpn60alpha2, AT2G21180, AT3G48120, KEA4, PIN1, CUL4, RLK, ELC, AT1G12180, CRK32, AT5G65300, AT1G25510, AT2G28920, ROPGEF11, AT1G13350,
PPOX, AT4G14090, TSD2, EMB3131, AT3G08670, AT1G49490, AT4G20840, NSH3, AT3G02242, AT1G17270, AT1G20680, STN8, AT5G43410, AT5G27370, AT1G02180, AT4G30097, ERF-1, AT3G50685, AT2G02061, HDG11, ATGSTF13, SK32, AT4G29000, AT5G05790, KIN11,
AT5G35960, LOG6, AT3G09630, CSLE1, AT1G24530, AT4G14330, RSW10, GPAT6, NHL3, SUT2, XSP1, AT3G16280, AT4G02370, AT2G12630, AT3G60810, AT3G19990, AT5G41190, AT3G28220, AT1G12064, DPA4, AT3G16510, AT1G76870, TBL23, MAN2, AT5G65320,
RLM3, AT4G16563, AT4G17975, SCPL7, AT1G80130, AT2G43490, HTA7, ASPGB1, CDC48C, AT3G52470, AT3G06160, WOX13, AT1G19960, PFK5, AT1G55690, AT3G10760, GIK, ATMS1, AT3G60410, AT1G73240, DELTA-TIP, ABCG1, U11/U12-31K, AT1G67365, TH8,
AT5G57123, AT5G50450, AT3G06310, AMK2, MED22B, AT5G01250, AT5G11000, bZIP7, AT3G02900, AGD6, SPT, AT3G28330, AT5G15820, BEE2, TBL28, NTMC2T5.1, BBX21, CRF8, IQD31, AT3G46990, AT5G12100, AT1G78850, GXMT1, AT2G39430, AT5G15940,
AT5G24070, AT1G13820, AT2G43540, AT4G03010, AT1G06980, AT1G04480, AT4G09580, TIM13, EMB2766, chx28, AT1G24577, AT5G58090, DEAR2, PRF5, AT3G22810, MAP70-1, IDD2, MAPKKK18, AT2G01680, AT3G29773, APRR4, ORP1A, AGL77, AT5G51910, CPSF73-II,
AT4G37895, AT1G16500, AT5G22100, MYB120, AT1G11850, AT1G52905, AT5G14690, SBT1.3, ERD1, AT1G70944, AT1G36150, AT5G14011, AT5G05250, AT1G57550, AT2G43140, AT1G70990, ENODL15, OBE1, SK13, BGLU7, AT4G03600, AT2G37950, AT5G23520, AT4G16790, AT1G60380,
AT1G53260, AT3G55720, AT4G12520, AKINBETA1, QKY, CAM4, ETP1, AT3G59052, AT4G07733, AT1G33250, AT2G40233, AT1G51610, AAO2, AT5G65920, AT3G57070, CML41, TRM22, FCLY, AT3G19320, INP1, AT2G26120, AT4G28405, PCL1, AT5G50012, RUS1,
AT4G38410, AT3G44610, AT1G26240, AT5G03660, AT5G48460, AT5G09800, PPa4, GSL05, AT2G35760, MIND, AT2G04190, AT2G25697, SLP1, AT4G08230, AT1G18290, AT4G39795, OFP12, AT4G09649, XXT5, AT1G20990, AT5G17700, AT3G51230, AT5G50010, sks15, TPR2,
LRX2, WRKY3, NDL3, Sadhu4-2, AT4G07820, PPC3, AT1G19230, AT3G09430, AT1G16510, AT3G58795, AT3G06410, AT1G53610, AT2G21830, AT-HSFB2B, AT5G67455, CHX6A, AT1G80580, HON4, AT3G05130, AT3G07480, AT3G51190, FRO1, AT5G24165, CSI1, ZWI,
AT1G13640, AT2G01010, AT3G26610, AT4G23090, AT5G64735, AT1G61760, PERK2, AT3G22540, PHS1, AT3G22410, CIB5, AT3G48550, AT4G04601, AT1G02965, AT3G49820, MCM6, NAC046, AT5G19630, IBR10, AT4G29850, AT4G30150, GAUT11, JAR1, AT2G36695, PI-4KBETA2,
ESC, PERK4, TIC55-II, UMAMIT43-psi, CLE5, ARP6, GPRI1, RL6, AT3G57980, AT1G72175, SRF5, AT5G14860, PLPB, AT1G17780, AT1G64500, ASPG1, AT2G31585, AT4G38405, RBL3, AT2G27580, AT1G71690, PyrD, AT1G33020, AT3G56810, OFP7,
EULS3, AT5G24318, TBL45, IQD19, ATG8H, TLP2, NHL12, AT1G02570, ARC6, AT5G49920, MIR166a, AT3G28193, AT1G50780, AT5G35830, AT5G35570, IRT2, AT3G16760, AT5G42860, AT1G71900, AT1G72530, AT5G38820, AT4G40070, ROF1, AT1G26370, AT1G02370,
sks10, WIP4, PLC5, RAP2.12, AT4G33310, AT1G80960, AT1G21670, CFM2, AT5G19570, AT3G22970, HB30, AT3G28430, AT5G02430, AT1G19110, SOL1, AT2G25200, CYP78A10, AT2G39795, AT4G08555, PME61, AT3G31425, AT4G34480, NTRA, LHCA2, AT1G79600,
MAN5, ZIP8, AT1G01350, AT3G15180, AT3G52605, AT3G59940, MYC2, AT2G23120, RPSAb, MGT7, AT1G77830, AT1G65385, AT5G60800, AT3G57540, MTO1, GRP7, ATPD, NEK3, AT3G12345, PETE1, AT2G21920, E2F3, AT3G28590, AT3G31314, AILP1,
AT2G15780, NTT, AT1G21520, GPAT2, AT4G12050, AT3G02740, AT2G45590, AT1G33811, ORP1C, AT1G15060, AT4G21926, LYK3, NIP6;1, WRKY57, LINC2, AT3G14240, EB1B, AT2G20110, DTX35, AT5G24316, GolS1, ARR4, PBL1, AT1G76620, AT1G54500,
PMT2, RP1, TLP7, AT5G49138, AT3G04640, AT2G45460, YUC6, AT1G80120, AT4G24170, AT4G17840, AT4G16140, AT5G59170, MDHAR, CRK31, AT5G28040, AT3G07910, AT3G55690, PRA1.G1, IAMT1, MEE31, TPR3, AT1G72790, AT1G78110, AT1G66130, AT3G54000,
AT5G02970, AT5G10340, UGT89B1, AT5G23212, AT1G53530, AT3G18930, AT1G74910, AT1G29270, AT3G01930, SSP5, AT4G01810, AT2G25330, PIF4, AT2G46520, TAF15b, CEV1, SQE6, MSR2, SPL8, PIN4, RABB1C, CYP86A2, AT5G06590, AT1G18680, AT3G11580,
TTL1, AT4G39600, AT5G14440, LON3, AT2G36970, AT3G44140, AT3G30841, AT5G16550, AT1G45010, XDH1, AT4G29030, AT4G12650, AT1G67860, AT4G35140, SAPX, AT4G18530, AT1G04660, 5PTASE11, PGDH, AT3G01920, AT2G47970, AT3G22160, AT1G58643, IP5PII, AT3G60110,
AT1G52510, HEC2, LEA4-5, AT4G39760, AT5G45920, MGT9, AT3G19690, SHN3, AT3G43520, FLA16, AT4G26030, AT4G16855, AT3G30834, GATA12, AT1G64450, MIS12, ACR7, CHC1, TCP9, AT5G60990, NRT2.5, AT2G30560, FLA7, AT3G62590, AT1G07310,
EXO70H7, LHCB4.2, pEARLI4, GSA1, AT5G48480, AT5G53270, Hop1, PGL34, AT4G38140, CCR3, AT3G24240, AT3G61020, AT1G66870, AT4G26540, AT1G15830, HB6, AT3G49220, AtHB23, AT4G07915, CAK4, AT3G10430, AT1G29100, AT2G06140, AT2G42320, AT2G40760,
PRA1.B4, RLK4, AT5G56880, AT2G05790, AT1G63040, AT5G51920, AT1G05135, PLP9, AT5G59210, AT5G15750, AAE5, AT1G34200, AT5G50020, EDE1, AT4G22020, ROH1, AT5G57310, AT3G63095, AT2G09800, AT3G27416, AT4G24310, AT1G26160, AT3G50140, AT4G01110, AT4G21780,
AT5G51440, AGP7, ALMT9, NF-YB2, AT5G56890, AT2G26240, VHA-A1, MNP, NAT12, AT1G78070, NAT8, AT2G20330, TLP11, HCF243, AT1G53620, YUC4, EXL7, AT2G46300, CAF2, AT1G30800, AT3G08810, AT1G08270, AT2G23672, AT5G08580, BIP2,
TT12, ADS1, AT1G32290, AT1G61660, AT5G11770, PREP2, AT5G13470, AT2G36571, AT1G12050, AT1G18360, AT4G32030, AT5G53070, ABCB9, AT3G50790, IQD3, AT3G44710, PHT1;5, RXW8, AT1G64385, AT5G47090, CYP705A20, RKL1, RECQ4A, AGD1, AT4G21740,
WRKY58, AT5G37480, AT5G63820, AT4G30370, RIE1, AT1G66235, AT1G75810, RHL41, AT3G06590, CYP707A1, AT1G76880, BEL10, AT1G67035, AT1G20500, ALE1, BAG5, AT3G19010, HXK2, AT5G58020, RTV1, SYP61, ATRER1C1, AT4G09340, AT2G01970, AT1G60060,
LTI78, AT3G04270, WOX1, TOR, AT3G02930, LSU3, VPS46.2, AT1G69580, PAO3, BET9, AT4G34280, AT1G07200, AT5G17760, AT1G01810, AGP6, AT3G60966, AT3G28321, AT3G09060, AT1G31720, AT3G07250, AGP18, FH8, GLDH, LRP1, LRL1,
YAB3, AT4G37660, CYP81F4, ABCG18, AT5G63410, AT5G62720, DIC3, AS2, AT1G52342, AT2G23390, ERF9, HKL3, AMT1;3, SAUR21, AGP31, AT4G22770, AT3G07310, AT5G11990, TBL37, SYTB, NADP-ME4, PDX1.2, NAR1, LUL3, AT3G58860,
TLP-3, ALN, AT5G46890, PUB15, YUC3, AT2G24650, AT1G80060, AT4G36750, PAA1, AT5G22310, AT1G48280, AT1G50450, USP, AT1G76670, EDA18, AT4G30040, AT1G31310, AT3G29300, LPAT2, ADC1, HAT22, AT4G05500, AT1G23300, AT3G43583, AVA-P2,
SCL3, CYP706A1, INVH, AT1G16680, AT2G15440, RBP45B, AT1G70270, AT3G44326, LBD29, AT2G14460, AT1G48590, STR16, AT1G19000, BEH1, NIC2, AT1G71850, ENT4, AT3G56900, HTA12, IRX15-L, AT1G31790, AT1G06002, AT5G14230, MEE23, PIP5K6,
AT2G05812, AT1G06148, MIR168b, AT4G16550, AT1G75000, SRPK4, ABCB22, UNE10, DAA1, AT4G20080, AT2G05590, NSF, AT4G27435, LYM1, JP630, AT3G26930, CEN2, ARPN, VHA-A3, ROPGEF1, AT3G20978, NDA1, CIPK4, AT3G13510, PUB45,
AGO10, VLN3, AT2G35260, RBP47C', PERK8, PRA1.E, AT4G23540, UGT87A2, AT4G10130, RSZ22, SCO3, cycp3;1, AT4G12290, AT2G22590, AT4G37690, AT5G04310, FRS4, CYCP1;1, AT2G46535, AT3G02640, AT4G22090, CLF, PERK6, AT1G03520, H2AXA,
AT1G05020, PSBP-1, AT5G65470, MYB0, QUA1, SPD1, SGP2, AT4G29240, AT4G17453, HA2, MSR1, AT3G62820, ROC3, AT3G57470, MYBR1, AT5G15060, COL5, ATCSLA09, AT1G57650, AT1G01180, BGLU33, AT3G42180, CBL3, GH9B1, AT2G46630,
AT5G49840, AHL20, BMY3, AT5G23460, AT3G45256, DCL1, PPX1, AT1G03830, AT1G31150, AT1G70620, AT3G02750, IQD24, UGT85A4, AT5G65290, AT2G37660, C/VIF2, RD21A, AT2G19780, ATL43, NRPD7, MAP70-2, AT4G04221, HRS1, ATL9, APL,
AT5G11230, AT2G25480, AT2G27540, PERK15, AT5G16210, AT1G11740, AT1G24600, AT3G59290, AT2G35920, AT1G68470, AT2G28810, NCRK, AT3G54925, AT5G10700, AT4G13110, RWA2, RAD52-2, MURE, AT3G60965, AT4G22620, AT1G35560, AT5G19290, AT1G11550, TRS120, AT2G45870,
AT1G71780, GTE7, AT3G19020, IBR3, AT5G40450, AT2G23540, BAG1, AT1G52870, AT4G01985, JMJD5, FLA10, CRK42, AT3G48240, COL4, AT1G19500, TLP8, AT5G26730, AN, AT4G03460, PGIP1, BCB, AT5G50360, AT3G25030, AT4G32390, AT1G14390,
AT1G11360, SUT4, GSTU6, AT4G38810, AT4G39580, FLA15, AT2G18670, AT2G40116, AT5G41940, AT5G35370, AT2G32580, DAW1, TAP38, PRS3, AT3G06130, AT3G13560, AT4G10030, CAX7, AT2G38730, LAC1, WIP3, PHYB, AT3G29037, AT3G50210, AT5G57570,
AT5G43870, HL, EMP1, AT1G01453, PERK14, AT3G27880, AT3G58630, COBL7, AT3G04900, AT4G36032, AT1G05660, AT3G18880, ABR1, CLH2, AT2G28510, AT5G58680, AT5G53750, AGP17, HSFB4, AT1G22610, AT3G09850, AT1G68440, AT2G14220, ERF8, ENODL17,
CSP3, AT1G80610, AT3G24200, CYP71B21, AT3G06770, AT4G21890, TRM25, SWI1, AT5G11620, HVA22K, AT3G48860, AT2G45780, AT1G71520, AGF1, AT5G46730, AT3G57780, AT1G71410, AT1G09176, AT2G47610, sks3, AT4G34090, REF6, OPS, emb2458, GRP2B,
AT1G33420, PIN6, MSL3, AT1G64870, UGT88A1, AT1G02070, ADF5, KNAT4, AT2G42230, AT1G54095, AT4G00467, AT1G29470, SUN1, EMB2730, AGP9, RCF3, SR1, GRP4, AT2G41178, CIPK5, sks5, AT3G27025, YAO, AT4G06702, AT3G49630,
AT1G78720, AT1G05310, AT1G30700, AT3G57500, AT5G24820, AT3G19070, NAP7, AT3G29644, AT5G04170, AT2G03505, CIL, GC1, ATPMEPCRC, DGR2, AT2G09860, AT1G04800, AT1G19835, AT3G07320, AT1G76020, MOT2, GLR1.1, ckl4, AT2G23690, AT4G07825, PHT1;6,
AT4G02100, EGL3, AT2G13975, AT3G48800, AT4G12980, AT1G62500, ERD3, AT3G59230, ABI1, AT5G14370, AT1G06330, AT3G42150, AT1G02460, APE1, AT1G30720, WDR5a, AT1G02710, TCP8, AT2G04680, AT2G01790, AT1G67865, PRA1.F4, RHA1A, FTRA1, HEC1,
PHT4;2, AT5G18600, AT4G13860, AT3G06040, AT2G41770, AT3G53940, AT3G15250, CYP94D1, AT1G66890, BLI, RALFL34, AT3G25960, AT5G51770, AT3G18560, FH4, AT1G05790, DHS1, ADT1, AT3G52105, AT2G37530, TEL2, CPSF30, AT3G48980, GAUT15, MGT4,
TCP4, AT3G45965, AT3G54366, LSH4, AT3G13760, AT5G55350, SEC15A, WRKY8, ZFHD1, AT3G10810, UPL2, AT5G11460, AT3G21320, AT3G13229, ChiC, AT5G19090, RAD9, AT5G52970, FAC1, RABA6b, GSTU13, AT-HF, UMAMIT10, AT3G05450, AT5G02870,
P1R3, CRF6, LACS3, AT5G55507, MAKR1, AT1G29160, AT4G11270, UNE17, LRX3, AT1G49750, MUR3, AT5G55893, AT2G33250, AT2G27130, AT1G14680, PAR1, AT1G72620, MKS1, AT5G38720, AT1G77932, AT5G06670, AT2G42520, AT2G03250, AT4G35320, CYP71A19,
PLA-I{beta]2, AT1G21540, HAM1, AT5G25400, AT4G04990, ERF11, AT2G44360, NOI, AT1G37036, AT3G42660, AT1G11380, SIR, AT2G22270, AT1G15670, HB34, AT4G21437, AT1G09920, AT2G05810, AT3G11770, WAKL3, PSAT1, AT1G75710, AT4G28800, AT3G47980, GATA9,
IPT6, AT5G09760, PTL, AT1G77340, RPN1A, AT3G24840, CYP96A5, AT1G16520, AT3G24530, MLP423, EBF2, ICME-LIKE1, AT2G11005, AT2G19806, PIP1;4, FP3, AT2G24420, HSL1, IBH1, UGP1, AT3G17580, AT3G04590, AT5G07730, AT3G60270, AT4G22380,
AT3G28140, NTRC, AT4G29360, AT1G10865, AT1G28600, MKK9, SHM1, RLP11, RHS17, AT1G67760, NAC075, RDUF2, AT1G62870, MC2, AT5G46874, AT3G54450, EDA5, NIMIN-2, ROXY1, IQD23, RAD23B, CYP84A4, AT1G62981, ARA12, AT5G60460,
FLA1, AT5G52430, ABCG34, AT5G66240, FTSZ1-1, AT2G20740, AT1G26090, AT3G26130, AT4G00890, AT3G53950, AT2G15345, AT1G25400, EB1a, AT5G04420, AT5G23920, DOT1, AT4G22490, LGT9, AT5G35170, AT5G49370, ATA1, UBP18, AT5G37310, AT1G11590, AT3G22180,
AT1G50660, ABI2, ARI8, FOLT1, AT1G72500, AT5G41590, AT3G15110, IDD12, AT1G62240, AT3G50650, AT3G13900, NAC2, AT3G07120, RR10, SHN2, AT1G30780, AT2G36570, AT3G30460, MAPKKK14, AT2G39415, RUP2, NRT1.6, AT4G14380, AT2G46915, AVP1,
AT3G09890, SPHK2, SRS6, AT1G64530, RHA3A, AT1G26660, NP3, PCS1, AT5G49110, AT3G09140, FLA17, AT4G38552, 4CL3, AT3G52630, At17.1, PYL6, AT5G02330, NUDT6, AT4G30250, AT1G79030, AT1G76970, FBH3, AT1G07795, EDA31, AT2G35840,
AT2G18010, AT1G67570, AT4G23520, AT3G19370, AT2G34300, AT1G49580, AT5G18850, RHL1, LBD20, GDPD4, AT3G10986, PUB23, AT5G21020, AT3G22968, CYP94B1, AT3G12760, KEG, AT4G21140, SBTI1.1, AT3G24480, IDL5, AT3G55350, SS2, AT5G41810, AT1G26650,
AT4G22470, AT4G37432
